# ZNF367 (zinc finger protein 367)

Organism: Homo sapiens
Source: ChEA3 tissue library, liver
Content: genes co-expressed with the factor in samples of this tissue

Co-expressed genes (300):
DCLRE1A SLFN14 CCDC18 PCGF5 SSX2IP GFI1B STON2 NCOA4 MIER1 TBC1D15 HMGB1 MBNL1 LANCL3 RPA1 ISCA1 PRKAR2B KIAA1586 TTC33 BTK MTURN MPP1 SCLT1 CRBN RGS6 GRAP2
TBPL1 AKAP19 NT5M STXBP3 ZNF121 CCNYL2 CEP44 DNM3 SHOC2 PIP4K2A H3C10 TM6SF1 PRR29 ASS1P1 CAVIN2 MLH3 MED12L SLC18A2 PCNP DDX11L1 RAP2B NT5C3A DYTN SRSF6 KCTD20
TRAPPC3L MAGOHB ITGB3BP PRIMPOL H2AC6 PPBPP2 P2RY12 SH3TC2 H2BC21 ENKUR RGS10 RP11-142C4.4 GUCY1B1 SMIM5 ZFAND1 CD226 PDE6H GP1BA NT5C3AP1 UIMC1 PSTPIP2 FAM81B DAPP1 INKA1 WDR44
PLEKHA8P1 RNF212B PTP4A2P2 EFHC2 RMI1 BEND2 TUBB1 DCK ACRBP AP000705.8 GNG11 WHAMMP2 LGALS12 RP11-142C4.5 LIMS1 E2F6P4 P2RX1 GPR55 MORC1 TPT1P4 ALOX12 SCFD2 SH3BGRL2 CMAHP MOB1B
CCT6A2P TLK1 CTD-3214H19.16 MAP3K7CL PXT1 RGS18 GP9 GSTA6P ARHGAP18 CCDC7 RP11-1180F24.1 TLR5 MAX CCDC175 PDCD10 SLC8A3 MOB3C VN1R110P PTCRA TMEM40 BARD1 KIF2A SH3BGRL CETN4P RP3-370M22.8
BANK1 OR2B6 RD3L ARMC3 GLYATL1P1 ZNF438 FRMD3 GP6 SPX OPA1 TNNC2 SEC14L5 MMD CMTM5 EVI2A PF4 METTL21EP MTMR12 OR2W3 PCP2 C6orf62 LY6G5C RARRES2P4 AC093616.4 GRHL1
SAXO6 GLYATL1P2 SKAP2 RPAP3 TRPC2 ACCSL PIP4P2 RP11-632K20.7 CXCR2P1 RP11-578F21.9 CATSPER1 ZNF365 AC007906.1 PCMTD1 SVIP RRM2P3 RP11-420K14.3 VAMP7 NRGN ZNF185 ATF1 CLK3P2 AL356053.1 ZNF271P GATA1
MPIG6B FERMT3 DDX11L16 EIF2AK1 OR2B2 NAT8B M1AP PELI2 RNF138 CNST CENPU HACD4 RPL23AP37 TRIM58 CCL5 TP53TG3D LUC7L2 SNCA RP11-628J14.1 RABGAP1L DIMT1 CABP5 LY6G6F RP11-420K14.2 CPNE5
SLA2 STMP1 CEP162 KCNA3 F13A1 RSU1 LRRCC1 LSMEM1 ACSBG1 ANKRD55 PPM1A DGKG SPANXN4 POC1B LOXHD1 PLAAT1 GSTM5 TUBA8 HBQ1 NFE2 GNG8 LMOD3 GGTA1P CCT6A3P SELP
CFAP161 MARCKSL1P2 LIN54 AP003068.18 RUFY1 KIF28P SLF1 TRBV7-5 DRC7 GP5 DDX11L9 THEM5 ELOVL7 TREML1 RAB37 MCEMP1 AGBL5 CEP20 UBE2W SNAP23 XK DDX11L2 MARCHF2 FYB1 CAAP1
MFSD1 ATL1 PVALB ING3 AC006116.22 POLR3G TRAPPC2 WHAMMP3 RP11-550F7.1 BNIP2 CAPZA2 DCUN1D1 RNF168 SCGB1C2 DNAH12 MAPRE2 TRBV5-4 RP1-34B20.4 H1-6 RP11-368N21.1 KLHL6 MOB1A CYP2F2P NEXN ITGA2B
ANP32E MPL MYZAP SMPD4P1 FO538757.2 YPEL5 BPIFB3 DADB-110M10.7 XXBAC-BPG32J3.19 CGGBP1 RBMXL1 CDC42SE2 PTGS1 EAF2 FAM30C MFSD2B RYBP C12orf76 RP11-179A10.2 GP1BB ARMC8 MTPN FRMD4B ELF1 TMEM91
